transcription corepressor binding
Danio rerio, Gene Ontology annotations

Binding to a transcription corepressor, a protein involved in negative regulation of transcription via protein-protein interactions with transcription factors and other proteins that negatively regulate transcription. Transcription corepressors do not bind DNA directly, but rather mediate protein-protein interactions between repressing transcription factors and the basal transcription machinery.

Identifier: GO:0001222
Parent terms: is a transcription coregulator binding
Aspect: molecular function
Evidence codes: IBA biological aspect of ancestor

Genes annotated directly (2):
- per1a (period circadian clock 1a): enables, IBA
- per2 (period circadian clock 2): enables, IBA
